# positive regulation of mast cell degranulation

Organism: Homo sapiens
Source: Harmonizome dataset GO Biological Process Annotations 2025
Set type: biological process
Association: gene-biological process associations from curated gene annotations
Measurement: association by literature curation

Any process that activates or increases the frequency, rate or extent of mast cell degranulation. (Gene Ontology, GO_0043306)

Genes (7):
FGR SPHK2 VAMP8 GAB2 PLA2G3 VAMP7 SNX4

Link: http://amigo.geneontology.org/amigo/term/GO:0043306
